Organism: Homo sapiens
Source: DGIdb

Targets (16):
- GABRA1 (gamma-aminobutyric acid type A receptor subunit alpha1): positive modulator; ChEMBL
- GABRA2 (gamma-aminobutyric acid type A receptor subunit alpha2): positive modulator; ChEMBL
- GABRA3 (gamma-aminobutyric acid type A receptor subunit alpha3): positive modulator; ChEMBL
- GABRA4 (gamma-aminobutyric acid type A receptor subunit alpha4): positive modulator; ChEMBL
- GABRA5 (gamma-aminobutyric acid type A receptor subunit alpha5): positive modulator; ChEMBL
- GABRA6 (gamma-aminobutyric acid type A receptor subunit alpha6): positive modulator; ChEMBL
- GABRB1 (gamma-aminobutyric acid type A receptor subunit beta1): positive modulator; ChEMBL
- GABRB2 (gamma-aminobutyric acid type A receptor subunit beta2): positive modulator; ChEMBL
- GABRB3 (gamma-aminobutyric acid type A receptor subunit beta3): positive modulator; ChEMBL
- GABRD (gamma-aminobutyric acid type A receptor subunit delta): positive modulator; ChEMBL
- GABRE (gamma-aminobutyric acid type A receptor subunit epsilon): positive modulator; ChEMBL
- GABRG1 (gamma-aminobutyric acid type A receptor subunit gamma1): positive modulator; ChEMBL
- GABRG2 (gamma-aminobutyric acid type A receptor subunit gamma2): positive modulator; ChEMBL
- GABRG3 (gamma-aminobutyric acid type A receptor subunit gamma3): positive modulator; ChEMBL
- GABRP (gamma-aminobutyric acid type A receptor subunit pi): positive modulator; ChEMBL
- GABRQ (gamma-aminobutyric acid type A receptor subunit theta): positive modulator; ChEMBL

Compound: LOREDIPLON
